Organism: Caenorhabditis elegans
Source: Alliance of Genome Resources disease annotations
Evidence codes: IEA electronic annotation

Associated genes (2):
- ocr-4 (Ion transport domain-containing protein): implicated via orthology, IEA based on TRPV4 (Hsa)
- osm-9 (Ion transport domain-containing protein): implicated via orthology, IEA based on TRPV4 (Hsa)

Disease: scapuloperoneal spinal muscular atrophy
A motor neuron disease characterized by progressive scapuloperoneal atrophy and weakness, laryngeal palsy, congenital absence of muscles and in some cases developmental abnormalities of the bones that has material basis in heterozygous mutation in the TRPV4 gene on chromosome 12q24.11.
Identifier: DOID:0111552
Synonyms: neurogenic scapuloperoneal amyotrophy, New England type; scapuloperoneal form of spinal muscular atrophy; scapuloperoneal neuronopathy; spinal muscular atrophy, scapuloperoneal form; SPSMA
Parent terms: is a autosomal dominant disease; is a spinal muscular atrophy
